# progressive familial intrahepatic cholestasis 4

Organism: Rattus norvegicus
Source: Alliance of Genome Resources disease annotations
Evidence codes: IEA electronic annotation

A progressive familial intrahepatic cholestasis characterized by autosomal recessive inheritance that has material basis in mutation in the TJP2 gene on chromosome 9q21.

Associated genes (1):
- Tjp2 (tight junction protein 2): implicated via orthology, IEA based on TJP2 (Hsa)

Identifier: DOID:0070224
Synonyms: PFIC4; TJP2 deficit
Parent terms: is a autosomal recessive disease; is a progressive familial intrahepatic cholestasis
